Disease: chromosome 22q11.2 deletion syndrome, distal
Species: Xenopus tropicalis
Database: Alliance of Genome Resources disease annotations
Description: A chromosomal deletion syndrome that has material basis in deletion of the chromosome 22q11.2 region, distinct from DiGeorge syndrome and velocardiofacial syndrome.
Identifier: DOID:0060413
Synonyms: DiGeorge syndrome and Velocardiofacial syndrome; distal 22q11.2 microdeletion syndrome
Parent terms: is a 22q11 Deletion Syndrome
Evidence codes: IEA electronic annotation

Associated genes (14):
- trmt2b (tRNA methyltransferase 2 homolog B): implicated via orthology, IEA based on trm-2A (Cel)
- prodh (proline dehydrogenase (oxidase) 1): implicated via orthology, IEA based on prdh-1 (Cel)
- cdc45 (cell division cycle 45): implicated via orthology, IEA based on evl-18 (Cel)
- txnrd2 (thioredoxin reductase 2): implicated via orthology, IEA based on trxr-2 (Cel)
- hira (histone cell cycle regulator): implicated via orthology, IEA based on hira-1 (Cel)
- trmt2a (tRNA methyltransferase 2 homolog A): implicated via orthology, IEA based on trm-2A (Cel)
- med15 (mediator complex subunit 15): implicated via orthology, IEA based on mdt-15 (Cel)
- pi4ka (phosphatidylinositol 4-kinase, catalytic, alpha): implicated via orthology, IEA based on pifk-1A (Cel)
- snap29 (synaptosome associated protein 29kDa): implicated via orthology, IEA based on snap-29 (Cel)
- tango2 (transport and golgi organization 2 homolog): implicated via orthology, IEA based on hrg-9 (Cel)
- mrpl40 (mitochondrial ribosomal protein L40): implicated via orthology, IEA based on mrpl-40 (Cel)
- dgcr8 (DGCR8 microprocessor complex subunit): implicated via orthology, IEA based on pash-1 (Cel)
- tbx1 (T-box 1): implicated via orthology, IEA based on mls-1 (Cel)
- slc25a1 (solute carrier family 25 member 1): implicated via orthology, IEA based on K11H3.3 (Cel)
